GO term: adenosylhomocysteinase activity
Species: Pseudomonas aeruginosa PAO1
Database: Gene Ontology annotations
Description: Catalysis of the reaction: S-adenosyl-L-homocysteine + H2O = adenosine + L-homocysteine.
Identifier: GO:0004013
Parent terms: is a hydrolase activity, acting on carbon-sulfur bonds
Aspect: molecular function
Evidence codes: IBA biological aspect of ancestor; IEA electronic annotation

Genes annotated directly (1):
- sahH (adenosylhomocysteinase): enables, IEA; IBA
